# Primary Insomnia

Organism: Homo sapiens
Source: DisGeNET, curated associations
Class: Disease or Syndrome

Associated genes (4):
- ADORA2A (adenosine A2a receptor): score 0.30; CTD; 1 papers
- GABRB3 (gamma-aminobutyric acid type A receptor subunit beta3): score 0.30; CTD; 1 papers
- LMX1B (LIM homeobox transcription factor 1 beta): score 0.30; CTD; 1 papers
- MEIS1 (Meis homeobox 1): score 0.30; CTD; 1 papers

UMLS: C0033139
